Organism: Homo sapiens
Source: Enrichr library Rare Diseases GeneRIF ARCHS4 Predictions
Set type: genes associated with a disease
Resource: https://www.ncbi.nlm.nih.gov/gene/about-generif

Genes (200):
LBR, XCR1, EIF3B, HEXB, GGTLC5P, DLGAP5, TUBB8P4, WDR33, TENT4A, LHFPL2, STAB1, GEMIN5, KDM5C, CTSL, TRAV3, SPHK1, CMKLR1, RFPL4AL1, CTSD, TICRR, DDX42, SUPT6H, DYNC2I1, PAXIP1, KPNB1,
ILF3, PABPC4, DNASE1L3, GM2A, NLRP4, CSF1R, PHF8, PLA2G7, NR1H3, ADAP2, IPO8, NLRP9, SMC4, NUP205, TXLNG, SNRNP200, CTSZ, ADORA3, PPRC1, SYNCRIP, MCM3AP, KTN1, ZNF840P, SASS6, LGMN,
TUBB8P7, TNFSF8, NCAPD2, BUB1B, FTL, DMRTB1, NUP153, PHRF1, ACP5, NCAPH, GRN, TNFSF12-TNFSF13, SLC15A3, CAPG, LONP1, CKAP5, BAZ1A, SPEN, RP11-198M15.1, NPC1, EPRS1, TIMM8AP1, MDC1, GCN1, DNMT1,
IL17A, PI4K2A, DDX11, PARP1, CCNB3, PATL1, KPNA7, IFI30, NOP14, POP1, CYFIP1, NPC2, LACC1, HNRNPUL1, CTD-2336H13.1, SIN3A, MYBL1, ACCSL, TPR, TRBV30, TUBB8P9, LILRB4, CPVL, MAN2B1, DOT1L,
ENG, TUBB8, TRIM77, HNRNPU, C1QC, UTP14A, PCNA, CD163, NLRP11, MYO9B, HUWE1, MKI67, EBLN1, WEE2, MSH3, AC018442.1, LMNB1, RAB3IL1, SPAG5, MMP9, ADAR, FANCI, PRPF8, IRS4, RFPL4A,
GPR137B, PLEKHA3P1, NCAPG2, FPR3, RP11-548K23.11, TRRAP, MCM4, IWS1, NCAPD3, CTSB, BCL2L10, TUBBP5, EIF3A, PLEKHO2, RP6-24A23.6, OOEP, INCENP, RAB7B, LAMP1, BRPF1, CHAF1A, TCOF1, TMEM51, IL26, NSD2,
SSRP1, LACTB, BOD1, NIPBL, SLAMF8, RFC1, NLRP13, LIMK1, IL17F, BAZ1B, NOC3L, AHRR, EMILIN2, DNAJC2, H1-8, REC114, PRKDC, DDX10, MED14, CD68, TAF15, KHSRP, IL22, UHRF1, TREM2,
ACTL8, RNASE1, C1QA, TPX2, RBM17, H1-1, FASTKD2, TRAF6, MKRN6P, TASOR2, FUCA1, CLEC9A, SH2D4A, HMGXB3, POLA1, HMOX1, PRC1, RBBP7, EIF4G1, MCM3, KIF4A, PES1, MMP14, TUBB7P, HEATR1

Gene list: Cleft tongue syndrome
